Organism: Homo sapiens
Source: miEAA, miRWalk GO mature

microRNAs (8):
hsa-miR-27b-3p hsa-miR-331-3p hsa-miR-215-5p hsa-miR-99b-3p hsa-miR-128-3p hsa-miR-192-5p hsa-miR-615-3p hsa-miR-335-5p

microRNA set: GO0043306 positive regulation of mast cell degranulation
